Organism: Homo sapiens
Source: ENCODE eCLIP, as collected in the RBP Gene Set Collection v1.0
Content: genes whose RNA carries reproducible eCLIP peaks of the protein in the named cell line

Bound RNAs (1078):
KDM6B, CDK2AP1, RTF2, CLINT1, MAD1L1, DENND5B, RFNG, FNDC3B, LUC7L, SAP30BP, COL9A2, OIP5-AS1, CCS, PURPL, ASB3, TBC1D8, CREBZF, PDIA4, ILF2, AEBP2, HNRNPH1, HNRNPUL2, IP6K1, HNRNPAB, CRACR2B,
AP3D1, ZGPAT, C2orf42, STXBP6, IFFO1, NCBP3, BRWD1, HUWE1, UBR2, MCM3AP, GOLGA3, CCDC12, CYTH2, CTNNBL1, RPTOR, ARID4B, PTMS, TRPM7, MAPK12, BAZ2A, LARP4B, ZNF316, TAPBP, LMO7, SRRM2,
COX20, SOCS5, PHYKPL, ZFC3H1, PLXNB1, SNAPC4, RNF149, TXNL4A, ARHGAP5, PLCG1, EPC1, AKIRIN1, PNKP, HNRNPH3, SHROOM1, PSMG1, POLG, PFN2, MALAT1, ERCC2, VPS53, SEMA4G, SRPK1, NUDC, ABCF1,
DCUN1D2, TTC19, TUBGCP6, STX16-NPEPL1, IKBKB, INTS3, DENND6A, RASAL2, CHD6, TAF1C, ILF3, CBFA2T2, DUSP16, ACAA1, NUDT3, HMGA1, POLI, PDPK1, LZTS2, INO80E, LARS1, MUS81, NBL1, GOLIM4, NINL,
MACF1, FYRD1, SLTM, SON, KDELR2, GCFC2, YJU2B, ANP32A, NOTUM, LAMA5, CUL4A, ZNF251, RSAD1, TRPC4AP, ERVK3-1, FMO5, HNRNPDL, SPHK1, FUS, PANK2, MICAL3, FAM241A, DTWD1, SUGP2, GNPTG,
SPATA20, ACBD4, EIF5B, NMT1, MRPL9, HIRA, UBE2D3, SRSF5, ASXL2, TCIRG1, HNRNPR, CHMP4A, ECHDC2, VIRMA, PPP6R1, XPO6, GTPBP3, RPE, SNHG14, WDFY3, CCAR1, ZNF598, CDK13, RAPGEF5, RBMS1,
PIK3CB, PUS1, WDR18, ZNF444, KMT2B, FBXO33, SPEN, MYO19, RBM3, MARCHF6, FAM193A, CENATAC, ZMYND8, CDK5RAP3, MTSS1, TOP3B, ARHGEF10L, MIR374B, GIGYF2, SREBF1, TNPO2, PFAS, VARS1, AUP1, FBXL6,
LIME1, AKR1A1, TPT1-AS1, RBM6, EIF3J, FGL1, ABCF2-H2BK1, SYNCRIP, MRPL58, PVRIG2P, POLR2H, SETD6, NRBP2, SH3GLB2, EHMT2, SPG11, NOP9, HSP90B1, HNRNPM, UBTF, PPP2CA, WDR43, EP400, CCDC14, ZNF655,
LRRC8D, EIF2B4, STX4, CLUHP3, RBM14, TOP1, NT5C, PPARD, NXN, CHKB, DDX55, NFE2L2, RABL6, MTG1, PTCHD4, YBX3, UBN1, HEXIM1, PRR4, ASMER1, NOC2L, MXD3, ASRGL1, EEF1D, SDHAP2,
CDK5RAP2, CTBP1, UBE2G2, USP4, PARP4, PHACTR4, OGA, ACSS1, SAFB, ATAD3B, COG3, MAP4K3, TLK1, TRIM24, HNRNPL, RFLNA, WDR73, CARD9, HNRNPC, GPC3, COA5, DIP2B, PNPLA3, SAT1, NAPRT,
CAMSAP3, CYC1, EGLN3, LRRC20, PEG3, NINJ1, RIF1, ZFYVE27, TAS2R14, TOP3A, EP400P1, TRAF4, EXOC7, LGR4, TAF15, NUDCD3, NOLC1, BPTF, GBA2, PYCR2, CENPT, CC2D1B, WDR26, ZNF514, CTNND1,
COA4, OSBPL3, PDE8A, CBLB, UCKL1, CALD1, MRI1, ABCF2, KMT2D, KDM4B, APBB2, SH3PXD2A, SF3B2, SRSF6, PPP2R3B, NKD1, EIF2B5, PFKL, LINC03009, TCF25, SNX5, HIF1AN, PSPH, DKC1, ZNF638,
KANSL3, PHIP, CDK6, RECQL5, SPG7, TRIM71, MPRIP, MBD1, OXA1L, CARS2, FAM193B, IRF3, SLC2A8, NARF, CDR2, SART3, TLN1, TMC6, NGEF, MTMR14, DHRS1, ENO2, TULP4, KLC1, APEX1,
NCOR1, TCERG1, ASPSCR1, METTL17, SPATA13, CLTA, RNF19A, PHLDB1, TSC2, FOXRED1, MTSS2, PRMT2, CPLX2, RBM12B, PRPSAP1, TBC1D22A, TNS2, SAE1, ARHGEF1, TINF2, MTG2, WDR4, SPTBN1, TRMU, SNRNP70,
CCDC93, CEMIP2, MAP4K4, ANKRD11, HSP90AB1, EIF3A, TRIM44, WDR6, ARHGEF16, MIR6125, PPP1R12C, PACSIN2, HS2ST1, PABPC1L, RBM19, EXOC3L4, ARHGEF28, NBPF15, RTEL1, DROSHA, RBCK1, SBF1, EHBP1L1, SEC13, PHF14,
IMP4, UBE2F-SCLY, HLF, SLC30A5, MAPK8IP3, OCRL, PHRF1, AP1G2, TRIM26, ASAP1, VARS2, SVIL-AS1, CROCCP2, WHRN, C19orf25, ATP11A, CSNK1E, LRRC59, ASXL1, PPWD1, CHASERR, SFXN1, PRODH2, RASGRF2, PWWP2A,
SCLY, POLG2, VAV2, RSRC2, CCDC183, WASHC2A, WDR55, SLC2A11, USP15, NOM1, LINC00511, TRA2B, RECQL4, C20orf204, NISCH, FKBP3, FBXO44, QRICH2, HAAO, LINC01089, NUDT16, PRKACB-DT, POLR1B, SLC9D1, TDRP,
IP6K2, ANKRD17, WWC2, WDFY2, DAZAP1, ABCG5, FUOM, RBFOX2, WDR74, IRF9, TRAP1, ZNF326, POLE4, FNDC3A, PDAP1, ZNF783, TRIM65, RAB5C, GPI, HSPE1-MOB4, SEC14L1, GLYCTK, RAD9A, DVL3, RAB30-DT,
CAD, KCTD20, CDK19, SCRIB, INO80B, ZNF44, GUSBP11, PAXBP1, NADSYN1, PRPF40A, FBH1, TANK, MPHOSPH10, TRIO, CTNNB1, CAPRIN2, SDR39U1, GOLPH3, COL27A1, STX16, CEP250, KLHDC4, PTMA, CCDC144NL, ATG16L2,
TTC39C, DDX5, NANS, VWCE, ACLY, EGFL8, RETSAT, BAZ1B, DCAF8, LSS, AKAP17A, SIRAL2, GNB1L, NELFCD, M6PR, MORF4L2, MAP4K5, PPP2R2D, RAB17, MCM7, PVT1, INPPL1, COL4A5, TIA1, RALY,
CORO1C, CAPN15, DCAF5, SPAG16, ZIM2, NSMCE4A, AUH, CCNL2, INO80B-WBP1, DHX38, CAB39, YTHDC1, NCK2, MLXIPL, BRI3, GSS, NEURL4, INSIG2, PTPN18, STK36, DCAF16, KAT6B, SFI1, PCED1A, YTHDF1,
APOL2, CUL7, GNL3L, SNX6, OVOL2, MAP1S, PKP4, RBM39, MYO1B, DNMT3A, APRT, TJAP1, SERGEF, SLC25A28, ZNF692, FGFR3, UBE2Z, PCGF3, YWHAB, PTK7, NRDC, NCOA2, FDPS, ID1, SAPCD1,
ITPRID2, GGCX, RIPK1, XRN2, PACSIN3, CCZ1P1, PXN, DNPEP, TRNP1, MYH10, SNHG8, LENG8, ZDHHC8, LARP1, ESRRA, NAP1L4, SELENOO, RNF31, ST20, ENGASE, NBEAL2, MSANTD2, ERICH1, C1GALT1, NOP56,
CTCF, CCT6A, CIRBP, BABAM1, COL18A1, ZNF664, HNRNPUL2-BSCL2, C2orf72, PIEZO1, ESF1, RTEL1-TNFRSF6B, DLEU1, GSE1, KCMF1, RBM10, SEPTIN9, NR6A1, MDN1, PRRC2B, WASHC2C, TRIM14, PRP4K, FBXO22, NPAS2, MIDN,
ASAP3, WDR59, FAM120B, HNRNPUL1, SLC67A2, FTX, SNRNP48, ROCK2, ARRDC1-AS1, AGRN, GTF3C2-AS2, RANGAP1, DNM2, ITPA, GTF3C3, AP2A2, HNRNPLL, HNRNPU, DCAF11, TELO2, ABCC2, NCBP2, ZNF789, STXBP2, HAUS5,
SNHG20, HDAC10, GDPD5, PARD3, SF1, UBXN4, CTTN, HDGFL2, SHANK2, NELFE, HECTD1, TBC1D17, DIS3L2, AHSA2P, UBFD1, FOXP1, OGFR, FNBP1, ANTKMT, PILRB, TM9SF4, LRRC45, FERMT2, RTKN, SYTL1,
LIMK2, FMNL2, RPS10-NUDT3, IPO4, TRIR, MERTK, COPB1, SSR1, PHPT1, PMM1, ST20-MTHFS, GNAS, ING5, RING1, INF2, ZNF207, DDX46, TOX3, ANKZF1, MED24, ZNF37BP, KAT2A, WDR13, AKAP8, MINK1,
ARID2, SSUH2, IGF1R, MSH5, MRPS5, POLR2A, RHBDD3, PDXDC2P-NPIPB14P, EME2, TTLL4, NFKBIA, SUN1, DDX17, SRSF11, CA5A, EML4, MYH9, CHKB-CPT1B, C22orf39, SNRNP200, LINC01118, CFDP1, SNHG12, SUGP1, VPS36,
FANCA, TOB2, GMNN, ACIN1, SKI, USP7, NDUFV1, GMCL1, RAPH1, ERCC3, ABCC6, AKT1, LUC7L3, DDX27, TMEM63A, CENPB, NECAB3, TESC, MAN2C1, CNOT9, PIEZO2, SLC2A4RG, TTC3, RABEPK, SAFB2,
ZNF335, GRWD1, MTRFR, TKFC, MHENCR, DDX51, HMGB2, AGBL3, ANKRD20A5P, ANP32E, BRD1, EPB41L2, SNRPN, FOXK2, PSME2, FARP1, ATG4B, PRH1, HDHD2, WSB1, ATRX, MRNIP, LZTR1, COBLL1, MUC20-OT1,
ZNF480, COX11, DOT1L, SLC12A4, RRP7A, CD2BP2, ABCA1, BRD9, SPPL2B, PPAN, DDX3X, NT5C3B, PPP6R2, RBM14-RBM4, MRPL38, RCCD1, CCDC9B, DDX56, ASGR1, GOLGA2P5, CNNM3, CANX, ZSWIM8, CENPX, UPF1,
KIFC2, TIMM44, HOOK2, EARS2, QTRT1, GOLGA8A, SLC22A31, PDXDC2P, ANKRD28, GALE, SRCAP, ARID3A, NUCLEOLIN, MLLT6, STIP1, SH3D19, INTS1, SLC2A9, CDCA7, PRRC2C, KCTD13, CDHR3, SGSM2, TUFM, LRCH3,
MRS2, PCYT2, RILPL1, MATCAP1, PCSK6, FN3KRP, WDR27, STAG3L5P-PVRIG2P-PILRB, RHOT2, LONP1, ETF1, ZNF704, PIGG, DIP2C, MAT2A, SREK1, CCDC142, UBE2K, LIMS1, LPIN3, ELOVL6, ARGLU1, TASOR, ZSCAN25, PPT2-EGFL8,
EWSR1, CMIP, KPNB1, CABIN1, USP36, GTPBP2, ACBD3, DYNLT1, TIPE1, ELMO3, HAPSTR1, ST13, KIFC3, NFATC2IP, CIC, B4GALNT4, PLA2G12A, MAGI1, EEIG1, IKBKG, OPLAH, APLP2, MAP3K2, RRP7BP, UQCC1,
ANXA4, PELP1, HSPE1, ENY2, FBXO31, ABAT, NUP50-DT, PLEKHF2, FBXW8, ANKMY1, DHRS2, PPAT, EEF1A1, SDHAP1, HGS, TAOK2, SFSWAP, ARFIP2, GOLGA2, GAK, GOLGA2P10, PIDD1, CDC16, ARHGEF40, ASMTL-AS1,
MCM3, RAPGEF6, POLR3E, TPM1, ZNF8-ERVK3-1, PTRH2, TNKS2, ZNF512B, RTL10, SSBP4, MYBBP1A, PNN, YDJC, MAGI2-AS3, TANC1, TSPAN4, SLC2A14, ANP32B, RAB11FIP3, MC1R, LLGL1, EVI5, PHACTR2, BRMS1L, POLE,
PKD1, ACTN4, MPHOSPH8, RXRB, CCNT2, NRIP1, DIDO1, SEPTIN7, NT5DC2, COPA, DAPK1, ANKRD13D, FAM219B, SFPQ, PHLDB3, KRI1, ZC3H18, SCRN2, OGFOD1, PAH, THAP4, RHOF, AARS2, PPP1R3E, ASL,
CLCN6, SMOX, SET, TMEM120B, BECN1, PPM1G, BSDC1, AFMID, GGA1, PABIR2, PUM1, MON1B, PPAN-P2RY11, WHR1, RAB24, RBM25, AXIN2, SNHG7, DAGLB, ARAP1, DOCK5, ELP1, MRPS26, HGFAC, PSMD1,
SNRPA1, FCGRT, ARVCF, ZFP90, MICOS10, MRPS23, ZNF23, RBM27, ATAT1, DDX42, PRMT7, SRSF3, SNHG17, ZXDC, RPS18, DUS1L, G2E3, DIP2A, COL9A3, PCYT1A, USP39, DIMT1, RCN3, LAMB1, HNRNPA3,
CYRIB, BTBD19, ANKRD18A, ZCCHC2, ATL2, BAZ1A, AP5Z1, HDAC6, AOPEP, SRSF1, RBM5, ACOX2, XYLB, IMPA2, SPIN3, MICOS10-NBL1, SMARCD1, GATC, TFB1M, AFDN, MIR24-1, SKIC2, ATIC, NONO, SLC16A1,
CLASRP, NLGN2, CLUH, UBA5, FKBP11, CHMP4B, DHPS, SUPT16H, SPTSSA, CIAO1, RNF207, ANO9, MRPS25, SHB, TMEM263, RMND5B, PRPF31, SUPT5H, ARFRP1, THOP1, SLC5A9, HCG18, SS18L1, FUBP3, ACAP3,
TBC1D9B, PTAR1, UBXN2A, AFG3L1P, CYTH1, DYNC1LI2, OGT, NFRKB, SNURF, ZNF740, BMP2K, FXR1, HMGA2, SENP3, LRPPRC, ABCA7, CALR, TPTEP2-CSNK1E, MSH5-SAPCD1, MTHFD2L, CFLAR, FTCD, PDXDC1, METTL3, MLLT10,
NPEPL1, NUP210, UPF3A, TEAD4, HNRNPA2B1, MIA2, UBAC1, SHC1, NUDCP1, CSNK1D, HERC2P2, XPO5, SLC26A6, DPH7, INTS10, SCMH1, BCAR1, HK2, UEVLD, RBBP6, METTL26, DOCK4, DDB2, ELL, MAPK14,
CPSF1, AMDHD2, RLF

RNA-binding protein and cell line: SRSF1 HepG2
